# protein insertion into mitochondrial inner membrane from matrix

Organism: Mus musculus
Source: Gene Ontology annotations
Aspect: biological process
Evidence codes: IBA biological aspect of ancestor; IEA electronic annotation; ISO sequence orthology; ISS sequence or structural similarity

The process in which a protein is incorporated into the mitochondrial inner membrane from the matrix side. This includes membrane insertion of newly synthesized mitochondrially-encoded proteins, and insertion of nuclear-encoded proteins after their import into the mitochondrial matrix.

Genes annotated directly (5):
- Tmem126a (transmembrane protein 126A): involved in, ISS; IEA; ISO
- Maip1 (matrix AAA peptidase interacting protein 1): involved in, IBA
- Cox18 (cytochrome c oxidase assembly protein 18): involved in, ISS; IBA; ISO
- Oxa1l (oxidase assembly 1-like): involved in, ISS; IBA; IEA; ISO
- Bcs1l (BCS1 homolog, ubiquinol-cytochrome c reductase complex chaperone): involved in, IBA

Identifier: GO:0032979
Synonyms: insertion of proteins into the mitochondrial membrane from the inner side; protein insertion into mitochondrial inner membrane from matrix side; protein insertion into mitochondrial membrane from inner side
Parent terms: is a inner mitochondrial membrane organization; is a protein insertion into mitochondrial membrane
